Organism: Homo sapiens
Source: Harmonizome dataset ENCODE Transcription Factor Binding Site Profiles
Set type: transcription factor binding site profile
Association: gene-transcription factor binding site profile associations by binding of transcription factor near transcription start site of gene in cell line
Measurement: transcription factor DNA-binding by ChIP-seq

Genes (2061):
AAGAB, AAK1, AAMP, ABCB8, ABCC5, ABCF2, ABCF3, ABHD13, ABI1, ABL1, ABLIM2, ABRAXAS2, ACAD8, ACADVL, ACBD5, ACLY, ACO2, ACOX3, ACP2, ACP6, ACTR1A, ADAM22, ADAT1, ADAT2, ADAT3,
ADCK1, ADGRV1, ADIPOR2, ADO, ADSS2, AFG1L, AGAP1, AHCTF1, AHCYL1, AHCYL2, AHDC1, AHSA1, AIDA, AIRIM, AK9, AKAP8, AKIRIN1, AKIRIN2, AKR1B15, AKT1S1, AKT2, ALDH4A1, ALG10, ALG10B, ALG12,
ALG14, ALKBH4, ALKBH8, AMMECR1L, AMN1, AMT, ANGEL2, ANKRD13A, ANKRD13B, ANKRD40, ANKS1A, AP2A1, AP2B1, AP2M1, AP2S1, AP5S1, APBA3, APH1A, APLF, AQR, ARAF, ARFRP1, ARHGAP19, ARHGAP19-SLIT1, ARHGAP44,
ARHGEF1, ARID4B, ARID5A, ARL10, ARMC5, ARMCX6, ARMH3, ARPC4, ARPC4-TTLL3, ARPP19, ARSK, ART5, ARV1, ASB13, ASH1L, ASPHD2, ASXL1, ASXL2, ATE1, ATG101, ATG14, ATG16L2, ATG4A, ATG4B, ATG4C,
ATL3, ATP13A2, ATP1A1, ATP5F1A, ATP5F1D, ATP5MC1, ATP5MF, ATP5MF-PTCD1, ATP5PF, ATP5PO, ATP6V0B, ATP6V1F, ATP6V1G2, ATP8A1, ATPAF2, ATPSCKMT, ATR, ATXN7L2, AUP1, AURKAIP1, AZI2, B3GALNT2, B3GALT6, B4GALT7, BABAM1,
BACE1, BAD, BAG2, BANF1, BANP, BAX, BBIP1, BBS9, BCAT2, BCCIP, BCKDK, BCL2L12, BCL6, BDH2, BET1, BICD2, BIRC5, BIVM, BLOC1S5, BLOC1S5-TXNDC5, BMS1, BMS1P4, BOD1, BOD1L1, BOLA1,
BORCS7, BORCS7-ASMT, BORCS8, BORCS8-MEF2B, BRAT1, BRD3, BRD8, BRF2, BRME1, BRMS1L, BROX, BSCL2, BTF3L4, BTRC, BUB1B, BUB3, BZW1, C11orf58, C12orf43, C16orf86, C17orf58, C19orf44, C19orf53, C19orf81, C1orf159,
C1orf174, C2CD3, C2orf42, C4orf46, C5orf58, C6orf52, C6orf62, C7orf25, C8orf44, C8orf44-SGK3, C8orf76, CA11, CAB39L, CADM4, CALCOCO1, CALCOCO2, CALM3, CALR3, CAMLG, CAND1, CANT1, CAPN10, CAPN15, CARD8, CARD8-AS1,
CARF, CARS1, CASTOR3P, CATSPERG, CBLL1, CBR4, CBX1, CBX3, CBY1, CC2D1A, CC2D2B, CCAR2, CCDC117, CCDC124, CCDC126, CCDC142, CCDC146, CCDC150, CCDC157, CCDC163, CCDC174, CCDC18, CCDC191, CCDC22, CCDC25,
CCDC28A, CCDC57, CCDC77, CCDC8, CCDC85C, CCDC86, CCDC90B, CCDC97, CCND3, CCNT2, CCP110, CCPG1, CCT3, CCT5, CDC123, CDC25A, CDC26, CDC34, CDC40, CDC42BPG, CDC45, CDC6, CDCA3, CDCA8, CDIN1,
CDIP1, CDIPT, CDK19, CDK5, CDK5RAP2, CDK8, CDK9, CDON, CELSR3, CENPE, CENPK, CENPL, CENPN, CENPP, CENPQ, CENPT, CEP104, CEP162, CEP164, CEP170, CEP290, CEP350, CEP57L1, CEP89, CEP97,
CERT1, CFAP144, CFAP221, CFAP61, CFAP74, CFAP77, CFAP95, CFDP1, CFL1, CHAC2, CHCHD3, CHCHD4, CHCHD6, CHEK2, CHFR, CHM, CHMP2A, CHMP4B, CHRAC1, CIAO1, CIAO2A, CIAO3, CIAPIN1, CIDECP1, CIPC,
CIZ1, CLDN12, CLDND1, CLEC16A, CLHC1, CLINT1, CLN3, CLP1, CLPB, CLPP, CLPTM1L, CLPX, CMAS, CMC2, CMPK1, CNIH4, CNOT1, CNOT4, CNOT6, CNPY2, CNPY4, CNTD1, COA3, COMMD9, COPE,
COPS2, COPS5, COPS7B, COPS8, COQ10A, COQ4, COQ5, COQ9, COX14, COX16, COX7B, COX7C, CPAP, CPEB3, CPEB4, CPOX, CPPED1, CPSF2, CPSF4, CRADD, CREB3, CREBL2, CRELD2, CRK, CRNDE,
CRTC2, CRYZL1, CSDE1, CSNK2A1, CSRNP2, CSTF2T, CSTPP1, CTDP1, CTF1, CTIF, CTNNBL1, CTNS, CTU1, CUEDC2, CUL4A, CWC22, CWC25, CWC27, CXXC1, CYB561A3, CYB561D2, CYB5D1, CYP39A1, DAAM1, DAGLA,
DARS2, DAZAP1, DBP, DCAF1, DCAF10, DCAF17, DCAKD, DCP1A, DCTN2, DCUN1D3, DCUN1D4, DDA1, DDIAS, DDX1, DDX23, DDX25, DDX47, DDX49, DDX54, DDX55, DEDD, DEDD2, DEPTOR, DERL1, DESI2,
DFFA, DFFB, DGAT1, DHPS, DHX30, DHX33, DHX38, DHX8, DIAPH1, DIMT1, DISP3, DLG4, DLST, DMAC1, DMAP1, DMXL1, DNAAF3, DNAJA3, DNAJB12, DNAJB13, DNAJB5, DNAJB6, DNAJC14, DNAJC17, DNAJC18,
DNAJC28, DNLZ, DNM1, DNM1L, DNM2, DNMT1, DOCK4, DOHH, DOT1L, DPAGT1, DPF1, DPH2, DPH3, DPM1, DPM2, DPM3, DPP9, DPYSL5, DQX1, DRC7, DRG2, DSTYK, DUS1L, DUS3L, DUSP29,
DYM, DYNC1H1, DYNC1I2, DYNC2I2, DYNC2LI1, DZANK1, ECH1, ECPAS, EDC4, EDEM2, EDEM3, EED, EEF1D, EHD3, EI24, EIF1AD, EIF1B, EIF2A, EIF2B4, EIF2B5, EIF2D, EIF2S2, EIF3B, EIF3D, EIF3G,
EIF4E, EIF4EBP1, EIF5B, ELMOD3, ELOC, ELP6, EMC7, EMG1, EML6, EMSY, ENKD1, ENOX2, ENTREP3, ENY2, EPB41L4A-AS1, ERAL1, ERH, ERI3, ERLIN2, ERO1B, ERP44, ESCO2, ESPL1, ESS2, ETFDH,
ETV6, EWSR1, EXD2, EXD3, EXO1, EXOC2, EXOC4, EXOC6B, EXOSC1, EXOSC2, EXOSC4, EXTL2, FAAP24, FAM120C, FAM131A, FAM13A, FAM168A, FAM185A, FAM193B, FAM222A, FAM234B, FAM32A, FAM53C, FAM78A, FAM89B,
FANCD2, FANCG, FARSA, FASTKD1, FASTKD5, FBF1, FBLN1, FBXL15, FBXL18, FBXL19, FBXL19-AS1, FBXL9P, FBXO15, FBXO22, FBXO31, FBXO38, FBXO45, FBXO46, FBXO48, FBXO9, FBXW11, FBXW9, FCHSD2, FCSK, FDPS,
FEM1A, FEN1, FGD6, FGF11, FGF23, FGFR1, FHIT, FIG4, FIS1, FIZ1, FKBP14, FLCN, FLJ33581, FMC1, FMNL2, FNTB, FOXA3, FOXO4, FRAT1, FRS3, FSD1, FTL, FTO, FTSJ1, FTSJ3,
FUS, FUT2BP, FUZ, FYCO1, GAB1, GABPA, GALK2, GALM, GAPVD1, GATB, GDAP1, GDE1, GDF9, GEMIN6, GEMIN7, GET3, GFM1, GFM2, GFUS, GGH, GGPS1, GID4, GIN1, GINS3, GIPC1,
GLG1, GLO1, GMPPA, GMPR2, GNB2, GNG3, GOLGA1, GOLGA3, GPATCH2, GPBP1L1, GPD1L, GPKOW, GPR108, GPR137, GPR32, GPS2, GPT2, GPX8, GRIPAP1, GRK4, GRK5, GRWD1, GSE1, GSK3A, GSPT1,
GSTCD, GSTZ1, GTF2E1, GTF2I, GTF3C2, GTF3C3, GTF3C5, GTPBP2, GTSE1, GTSE1-DT, GUCD1, GUSB, GUSBP11, HACD2, HACE1, HAUS1, HAUS6, HAUS8, HBP1, HCFC1R1, HDAC8, HDHD5-AS1, HELQ, HEXA, HEXA-AS1,
HEXIM1, HEXIM2, HIGD2A, HIKESHI, HIPK1, HIRA, HIRIP3, HMBOX1, HMG20A, HNRNPA1L2, HNRNPA2B1, HOMER3, HOOK2, HSBP1, HSCB, HSD11B1L, HSD17B4, HSP90B1, HSPA13, HSPB6, HSPB9, HSPBP1, HSPH1, HTRA2, HULC,
ICE1, IER2, IFRD2, IFT20, IFT46, IFT52, IFT70A, IFT70B, IFT74, IFTAP, IGHMBP2, IGSF9, IMMT, IMP4, INCENP, ING1, ING3, ING4, INO80B, INO80B-WBP1, INO80E, INPP5B, INSIG2, INTS1, INTS12,
INTS14, INTS4, INTS5, INTS9, INVS, IPO13, IPO4, IPO7, IPO8, IPPK, IQCH, IQGAP3, IRF2BP1, IRF3, IRX5, ISCA1, ISCU, ISG20L2, ISY1, ISY1-RAB43, ITCH, ITPR1, ITSN1, IWS1, IZUMO1,
JARID2, JMJD6, JOSD2, JPX, JRK, JTB, JUNB, KAT2A, KAT7, KATNAL1, KATNB1, KBTBD4, KBTBD6, KBTBD7, KBTBD8, KCNN3, KCTD10, KCTD21, KCTD5, KDM5A, KIAA0319L, KIAA0825, KIAA1143, KIAA1191, KIAA1328,
KIF13B, KIF15, KIF20A, KIF3B, KIF3C, KIF5C, KLHDC3, KLHL20, KLHL24, KLHL28, KLHL8, KMT2D, KNSTRN, KPNA1, KPTN, KRABD3, KRR1, KYAT1, L3MBTL2, LAMTOR2, LARGE2, LARP4, LARS1, LARS2, LAS1L,
LCMT1, LCORL, LEMD2, LETM1, LGMN, LHPP, LIG1, LIG4, LIN37, LIN54, LIN7B, LINC00235, LINC00273, LINC00652, LINC01011, LINC01547, LLGL1, LMAN2, LMAN2L, LMBRD2, LMNB2, LMTK3, LOC100128398, LOC100130987, LOC100131691,
LOC100133315, LOC100270804, LOC100287944, LOC100289561, LOC100379224, LOC100505549, LOC100505715, LOC100506469, LOC100506713, LOC100507250, LOC100507462, LOC100630923, LOC143666, LOC151174, LOC554206, LOC642361, LOC643387, LOC644656, LOC644961, LOC645513, LOC646903, LOC652276, LOC728752, LPXN, LRGUK,
LRPAP1, LRPPRC, LRRC41, LRRC45, LRRC8A, LRSAM1, LRTOMT, LRWD1, LSG1, LSM10, LSR, LTA4H, LUC7L, LUC7L2, LYRM1, LYRM7, LYSMD1, LYSMD2, LZIC, LZTR1, M6PR, MACC1, MACROD1, MAD2L1BP, MADD,
MAF1, MAGEF1, MAMSTR, MAP1LC3B, MAP2K5, MAP2K6, MAP3K10, MAP3K11, MAP3K12, MAP3K7, MAPKAPK5, MAPKAPK5-AS1, MARCHF5, MARS1, MAU2, MAX, MBLAC1, MBTD1, MBTPS2, MCM3, MCM4, MDH1, MEA1, MED11, MED15,
MED18, MED23, MED24, MED25, MED27, MED29, MEN1, MEPCE, METTL14, METTL17, METTL23, METTL25B, METTL26, METTL2A, METTL2B, METTL3, METTL4, METTL8, MEX3A, MFN2, MFSD11, MGRN1, MIB2, MICOS13, MIGA1,
MIMS1, MINDY1, MINDY4, MIR1292, MIR130A, MIR22HG, MIR2861, MIR3124, MIR3648-1, MIR3652, MIR3656, MIR3687-1, MIR3917, MIR3960, MIR4426, MIR4646, MIR4651, MIR4727, MIR4738, MIR4779, MIR4781, MIR611, MIR613, MIR636, MIR638,
MIR663A, MITD1, MITF, MKKS, MKX, MLST8, MMACHC, MMUT, MNAT1, MOCS1, MOCS3, MON1A, MORF4L1, MORN4, MPI, MROH8, MRPL1, MRPL11, MRPL19, MRPL20, MRPL21, MRPL24, MRPL3, MRPL30, MRPL32,
MRPL34, MRPL39, MRPL40, MRPL42, MRPL44, MRPL46, MRPL47, MRPL48, MRPL50, MRPL54, MRPS11, MRPS15, MRPS18C, MRPS22, MRPS23, MRPS25, MRPS26, MRPS27, MRPS31, MSL3, MTERF3, MTERF4, MTIF2, MTM1, MTMR14,
MTMR8, MTMR9, MTOR, MTR, MTRF1, MTTP, MUS81, MUTYH, MVB12A, MYBL1, MYL12A, MYL12B, MYL6B, MYLK-AS1, MYO9B, MYORG, MZF1, N4BP2L2, NAA38, NAGPA, NAPB, NARS1, NBR1, NCDN, NCLN,
NCOA3, NDC1, NDC80, NDRG3, NDST2, NDUFA13, NDUFA3, NDUFAF1, NDUFAF8, NDUFB1, NDUFB10, NDUFB2, NDUFB5, NDUFS3, NDUFS7, NDUFV1, NEDD8, NEDD8-MDP1, NEIL1, NELFA, NEURL4, NFATC2IP, NFATC3, NFKBIB, NFKBIL1,
NFS1, NFXL1, NICN1, NIF3L1, NKAP, NKAPD1, NKIRAS1, NMNAT1, NMT1, NOL12, NOL8, NOLC1, NOP14, NOP16, NOP53, NOP56, NOS3, NOSIP, NOXA1, NPL, NPRL2, NR1D1, NR1H2, NR1H3, NR6A1,
NRDE2, NSA2, NSD3, NSFL1C, NSL1, NSMCE2, NT5C3A, NTAN1, NTHL1, NUAK1, NUCB1, NUDCD1, NUDCD3, NUDT13, NUDT5, NUF2, NUMA1, NUP107, NUP153, NUP205, NUP35, NUP88, NUTF2, ODAD3, ODR4,
OGA, OPHN1, OR1A1, ORMDL3, OSBPL11, OSCAR, OTUD4, OTUD7B, OVCA2, OXNAD1, PA2G4, PABPC1, PACC1, PACRG, PAF1, PAFAH1B3, PAFAH2, PAGR1, PAK1IP1, PAK2, PANK3, PANK4, PAPOLA, PARK7, PASK,
PAXIP1, PCBP2, PCED1A, PCGF6, PCID2, PCIF1, PCLO, PCM1, PCNX3, PCYT1A, PDCD10, PDE6D, PDIA5, PEAK1, PEF1, PELI1, PEMT, PER2, PET100, PEX13, PEX14, PEX26, PEX3, PEX39, PFDN4,
PFKM, PFN2, PGBD4, PGM2L1, PHACTR4, PHB1, PHB2, PHF12, PHF13, PHF23, PHF5A, PHF8, PHLPP1, PHRF1, PI4KA, PIGG, PIGU, PIH1D2, PIK3R3, PIP4K2B, PKNOX1, PLAA, PLEKHA1, PLEKHA8, PLEKHB1,
PLOD3, PLPP7, PLXNB1, PMM2, PMS2P3, PMVK, PNISR, PNKD, PNPLA6, POC1A, POGLUT1, POGLUT2, POLG, POLK, POLR1A, POLR1B, POLR1G, POLR2A, POLR2E, POLR2L, POLR3F, POLRMT, POM121C, POMGNT2, POMT2,
POP1, POR, PPCDC, PPIB, PPIL2, PPIL3, PPME1, PPP1R12B, PPP1R12C, PPP1R13L, PPP1R14B, PPP1R7, PPP2R3C, PPP2R5B, PPP4R3B, PPP6C, PPRC1, PPTC7, PPWD1, PQBP1, PRAF2, PRCC, PRCP, PRDM10, PRDM10-DT,
PRDM15, PRDX2, PRICKLE4, PRIM1, PRKCI, PRKCSH, PRKDC, PRKN, PRMT1, PRMT6, PRORP, PROSER3, PRPF19, PRPF31, PRPF4, PRPF6, PRPSAP1, PRR14, PRR19, PRRG2, PRSS27, PRUNE1, PSCA, PSENEN, PSIP1,
PSKH1, PSMA2, PSMB1, PSMB4, PSMB5, PSMB6, PSMB7, PSMC3, PSMC4, PSMC5, PSMD10, PSMD11, PSMD2, PSMD3, PSMD4, PSMD8, PTBP1, PTCD1, PTCD2, PTCD3, PTDSS1, PTDSS2, PTK2B, PTMA, PTOV1,
PTP4A2, PTRH1, PUM3, PURG, PUS10, PUS3, QRSL1, QTRT2, R3HCC1L, R3HDM1, RAB19, RAB1A, RAB1B, RAB28, RAB29, RAB30, RAB34, RAB3C, RAB5C, RAB6A, RAB7A, RAB8B, RABAC1, RABL3, RACGAP1,
RAD18, RAD23B, RAD51, RAD51B, RAD52, RALBP1, RALGAPA2, RANBP1, RANBP10, RANGAP1, RAP2B, RBAK, RBAK-RBAKDN, RBBP9, RBL1, RBL2, RBM25, RBM28, RBM41, RBM6, RCAN1, RCN3, RDH10, RDH11, RDH14,
REST, RETSAT, REXO2, REXO4, RFX1, RFXANK, RGS5, RHBDD3, RIBC1, RIC8B, RIDA, RITA1, RLIG1, RNASEH2A, RNASEH2C, RNASEK, RNASEK-C17orf49, RND2, RNF10, RNF121, RNF220, RNMT, ROMO1, RPAIN, RPGRIP1L,
RPIA, RPL12, RPL13A, RPL13AP5, RPL15, RPL18, RPL18A, RPL19, RPL22, RPL23A, RPL26, RPL27, RPL29, RPL32, RPL32P3, RPL34, RPL35, RPL37, RPL41, RPL6, RPL7, RPL8, RPLP2, RPN2, RPP30,
RPP40, RPS11, RPS13, RPS19, RPS20, RPS23, RPS25, RPS26, RPS27, RPS27A, RPS3, RPS6KB2, RPS7, RRAS, RRM1, RRP15, RRS1, RSBN1, RTEL1, RTEL1-TNFRSF6B, RTN4IP1, RTTN, RUSC2, RWDD1, S100A1,
SALL4, SAMD10, SAMD12, SAMD12-AS1, SAMD13, SAP130, SAP30, SAR1B, SART3, SASH1, SASS6, SCAF1, SCAMP3, SCAMP4, SCAND2P, SCNM1, SCRIB, SCYL3, SDCCAG8, SDF4, SDHAF3, SDR39U1, SEC11C, SEC13, SEC22B,
SEC61A1, SEL1L, SELENOH, SELENOW, SENP1, SEPTIN8, SERBP1, SERP1, SERPINI1, SERTAD3, SESN1, SESN2, SETDB2, SETMAR, SF3A1, SF3A3, SF3B2, SF3B5, SF3B6, SFSWAP, SFXN5, SGF29, SGSM3, SH3BGRL2, SH3BP5L,
SHARPIN, SHKBP1, SHLD1, SHMT2, SHOC2, SHPK, SIPA1L3, SIRT2, SIRT4, SIX2, SKIC3, SKP2, SLC12A6, SLC22A20P, SLC25A19, SLC25A27, SLC25A44, SLC25A53, SLC27A4, SLC29A2, SLC30A7, SLC31A2, SLC33A1, SLC35A1, SLC35A3,
SLC35B4, SLC35E1, SLC35E2A, SLC35E2B, SLC37A3, SLC38A7, SLC38A9, SLC39A13, SLC39A3, SLC39A9, SLC44A1, SLC4A1AP, SLC4A2, SLC52A3, SLC68A1, SLF1, SLF2, SLIRP-OT1, SLMAP, SLX4IP, SLX9, SMARCAL1, SMARCD2, SMC1A, SMCR8,
SMG5, SMG7, SMG7-AS1, SMIM11, SMIM13, SMIM5, SMPD3, SMUG1, SNAP29, SNAPC3, SNAPIN, SNHG12, SNHG29, SNIP1, SNORA13, SNORA16A, SNORA44, SNORA52, SNORA7A, SNORD110, SNORD12B, SNORD12C, SNORD15A, SNORD1C, SNORD35B,
SNORD42B, SNORD49A, SNORD49B, SNORD54, SNORD60, SNRPB2, SNRPD3, SNRPF, SNW1, SNX1, SNX14, SNX16, SNX17, SNX27, SNX3, SP2, SP4, SPAG8, SPAST, SPATA17, SPC25, SPCS2, SPECC1, SPEF1, SPHK2,
SRCAP, SREK1IP1, SRRM2, SRSF2, SSBP1, SSR2, SSR3, SSU72, ST3GAL2, STARD10, STAU1, STK10, STK25, STK35, STK40, STMN1, STOML2, STRA13, STRADB, STRIP1, STRN, STX10, STX16, STX16-NPEPL1, STX18,
STX4, STXBP5, SUCLG1, SUCO, SUFU, SUGP1, SUPT4H1, SUPT7L, SWT1, SYDE1, SYMPK, SYNGR4, SYNJ2BP, SYNJ2BP-COX16, SYT3, SYT5, SYVN1, SZRD1, TAB3, TACC3, TACO1, TADA3, TAF11, TAF15, TAF6,
TAF8, TANGO6, TARBP2, TARDBP, TATDN3, TBC1D14, TBC1D17, TBC1D19, TBC1D23, TBC1D31, TBC1D8B, TBL3, TBP, TBX6, TCEANC2, TCOF1, TCP11L2, TEPSIN, TERF2, TFAP4, TFEB, TFPT, THAP1, THAP11, THAP2,
THAP4, THG1L, THOC3, THOC6, THRAP3, THSD1P1, THYN1, TIAL1, TIGD5, TIMM13, TIMM17B, TIMM21, TIMM22, TIMM29, TLE4, TLN1, TM9SF1, TM9SF4, TMA16, TMC4, TMED10, TMED5, TMED9, TMEM101, TMEM102,
TMEM109, TMEM11, TMEM115, TMEM127, TMEM129, TMEM131, TMEM138, TMEM143, TMEM147, TMEM150A, TMEM160, TMEM161A, TMEM17, TMEM186, TMEM198B, TMEM208, TMEM214, TMEM222, TMEM230, TMEM242, TMEM245, TMEM258, TMEM260, TMEM33, TMEM41A,
TMEM43, TMEM59, TMEM69, TMEM74, TMEM79, TMEM94, TMOD2, TMOD3, TMTC3, TMUB1, TNFAIP1, TNPO2, TOB2, TOE1, TOGARAM1, TOMM40L, TOP3A, TOP3B, TOPORS, TOR1A, TOR1AIP1, TOR1AIP2, TOR1B, TOR2A, TP53,
TPGS1, TPGS2, TPR, TPX2, TRABD, TRAF7, TRAK2, TRAPPC13, TRAPPC2B, TRAPPC3, TRAPPC4, TRIM16, TRIM23, TRIM35, TRIP4, TRMT10A, TRMT10B, TRMT13, TRMT1L, TRMT2A, TRMT44, TRPC4AP, TRUB1, TRUB2, TSACC,
TSC2, TSLIG3B, TSN, TSNARE1, TSNAX, TSNAX-DISC1, TSNAXIP1, TSPAN4, TSSC4, TSSK6, TTBK2, TTC1, TTC13, TTC16, TTC31, TTC33, TTC41P, TTI2, TTLL11, TTLL4, TTLL7, TUFM, TULP2, TUT1, TVP23B,
TXLNG, TXLNGY, TXNDC12, TXNDC9, TXNL4B, TYW2, U2AF1L4, UBA1, UBA52, UBAC1, UBALD1, UBAP2, UBE2D1, UBE2G1, UBE2H, UBE2M, UBE2N, UBE2V1, UBE3B, UBL3, UBL7, UBOX5, UBQLN4, UBR2, UBXN4,
UBXN8, UCHL1, UCK1, UCKL1, UFD1, UFSP2, UIMC1, ULK4, UNK, UQCC6, UQCR10, UQCRC2, UQCRH, UQCRQ, UROS, USE1, USF1, USP15, USP21, USP30, USP31, USP35, USP40, USP48, USP5,
UTP11, UTP18, VAPA, VCPIP1, VEZT, VIPAS39, VKORC1, VMA22, VPS16, VPS25, VPS28, VPS33A, VPS35L, VPS41, VPS45, VPS4B, VPS50, VPS72, VPS9D1, VRK1, VRK3, VTI1B, WAPL, WASF1, WASF2,
WASHC3, WASHC4, WASHC5, WASL, WBP1L, WBP2, WDCP, WDFY2, WDPCP, WDR11, WDR12, WDR24, WDR31, WDR53, WDR59, WDR7, WDR81, WDR83OS, WDR87, WDR89, WDTC1, WFIKKN1, WNK1, WNK3, WRAP53,
WRAP73, WRN, WRNIP1, WWOX, XAB2, XPO6, XPO7, XPOT, XRRA1, YIPF2, YJU2, YTHDF2, YWHAG, YY1, ZBED6, ZBTB11, ZBTB17, ZBTB4, ZBTB40, ZBTB45, ZBTB7A, ZBTB8B, ZC3H10, ZC3H11A, ZC3H3,
ZC3HC1, ZCCHC3, ZCCHC7, ZCCHC8, ZCWPW1, ZDHHC14, ZDHHC16, ZDHHC5, ZER1, ZFAND3, ZFAS1, ZFC3H1, ZFHX2, ZFP1, ZFP14, ZFP2, ZFP28, ZFP37, ZFP90, ZFP91, ZFP91-CNTF, ZFR, ZFYVE1, ZFYVE19, ZFYVE28,
ZGPAT, ZIK1, ZKSCAN5, ZMAT5, ZMIZ1, ZMPSTE24, ZNF10, ZNF112, ZNF132, ZNF133, ZNF134, ZNF140, ZNF143, ZNF146, ZNF154, ZNF155, ZNF165, ZNF169, ZNF17, ZNF174, ZNF175, ZNF180, ZNF181, ZNF184, ZNF189,
ZNF2, ZNF200, ZNF204P, ZNF205, ZNF211, ZNF219, ZNF221, ZNF222, ZNF223, ZNF224, ZNF225, ZNF226, ZNF227, ZNF229, ZNF230, ZNF233, ZNF234, ZNF235, ZNF239, ZNF24, ZNF25, ZNF256, ZNF26, ZNF260, ZNF263,
ZNF268, ZNF274, ZNF276, ZNF277, ZNF283, ZNF284, ZNF285, ZNF286A, ZNF286B, ZNF3, ZNF30, ZNF300, ZNF302, ZNF304, ZNF317, ZNF32, ZNF324, ZNF324B, ZNF331, ZNF335, ZNF337, ZNF33A, ZNF343, ZNF345, ZNF350,
ZNF354A, ZNF354B, ZNF354C, ZNF358, ZNF37A, ZNF37BP, ZNF384, ZNF416, ZNF417, ZNF418, ZNF419, ZNF420, ZNF432, ZNF436, ZNF436-AS1, ZNF444, ZNF446, ZNF449, ZNF45, ZNF451, ZNF454, ZNF460, ZNF461, ZNF470, ZNF471,
ZNF473, ZNF484, ZNF485, ZNF500, ZNF513, ZNF524, ZNF527, ZNF530, ZNF546, ZNF547, ZNF548, ZNF549, ZNF551, ZNF552, ZNF554, ZNF565, ZNF566, ZNF567, ZNF568, ZNF569, ZNF570, ZNF571, ZNF573, ZNF577, ZNF582,
ZNF583, ZNF584, ZNF585A, ZNF586, ZNF587, ZNF589, ZNF599, ZNF605, ZNF606, ZNF613, ZNF614, ZNF615, ZNF624, ZNF628, ZNF646, ZNF649, ZNF667, ZNF668, ZNF684, ZNF688, ZNF689, ZNF691, ZNF71, ZNF717, ZNF721,
ZNF74, ZNF747, ZNF749, ZNF764, ZNF772, ZNF773, ZNF774, ZNF776, ZNF782, ZNF785, ZNF79, ZNF790, ZNF8, ZNF805, ZNF814, ZNF815P, ZNF829, ZNF837, ZNF84, ZNF850, ZNF862, ZNF875, ZNF879, ZNF883, ZNFX1,
ZNHIT1, ZNRD2, ZRANB3, ZSCAN2, ZSCAN20, ZSCAN22, ZSCAN32, ZSCAN9, ZSWIM8, ZUP1, ZW10

Set: SIX5_H1-hESC_hg19_1
